Organism: Homo sapiens
Source: Human Phenotype Ontology gene annotations

Genes with this phenotype in their diseases (69):
- ATG4D (autophagy related 4D cysteine peptidase): spermatogenic failure 101 (OMIM:621269, 4/4)
- CATIP (ciliogenesis associated TTC17 interacting protein): Male infertility with azoospermia or oligozoospermia due to single gene mutation (ORPHA:399805, very frequent)
- CCDC34 (coiled-coil domain containing 34): Male infertility with azoospermia or oligozoospermia due to single gene mutation (ORPHA:399805, very frequent)
- CFTR (CF transmembrane conductance regulator): Male infertility with azoospermia or oligozoospermia due to single gene mutation (ORPHA:399805, very frequent)
- CHD7 (chromodomain helicase DNA binding protein 7): Normosmic congenital hypogonadotropic hypogonadism (ORPHA:432, very frequent)
- CT55 (cancer/testis antigen 55): Male infertility with azoospermia or oligozoospermia due to single gene mutation (ORPHA:399805, very frequent)
- DAZ1: Chromosome Y microdeletion syndrome (ORPHA:1646, very frequent)
- DAZ2: Chromosome Y microdeletion syndrome (ORPHA:1646, very frequent)
- DAZ3: Chromosome Y microdeletion syndrome (ORPHA:1646, very frequent)
- DAZ4: Chromosome Y microdeletion syndrome (ORPHA:1646, very frequent)
- DDX3Y (DEAD-box helicase 3 Y-linked): Chromosome Y microdeletion syndrome (ORPHA:1646, very frequent)
- DNAH10 (dynein axonemal heavy chain 10): Male infertility with azoospermia or oligozoospermia due to single gene mutation (ORPHA:399805, very frequent)
- DNHD1 (dynein heavy chain domain 1): Male infertility with azoospermia or oligozoospermia due to single gene mutation (ORPHA:399805, very frequent)
- DUSP6 (dual specificity phosphatase 6): Normosmic congenital hypogonadotropic hypogonadism (ORPHA:432, very frequent)
- EMX2 (empty spiracles homeobox 2): Normosmic congenital hypogonadotropic hypogonadism (ORPHA:432, very frequent)
- FANCM (FA complementation group M): spermatogenic failure 28 (OMIM:618086, 3/3); Male infertility with azoospermia or oligozoospermia due to single gene mutation (ORPHA:399805, very frequent)
- FBXO43 (F-box protein 43): Male infertility with azoospermia or oligozoospermia due to single gene mutation (ORPHA:399805, very frequent)
- FGF17 (fibroblast growth factor 17): Normosmic congenital hypogonadotropic hypogonadism (ORPHA:432, very frequent)
- FGF8 (fibroblast growth factor 8): Normosmic congenital hypogonadotropic hypogonadism (ORPHA:432, very frequent)
- FGFR1 (fibroblast growth factor receptor 1): Normosmic congenital hypogonadotropic hypogonadism (ORPHA:432, very frequent)
- GCNA (germ cell nuclear acidic peptidase): Male infertility with azoospermia or oligozoospermia due to single gene mutation (ORPHA:399805, very frequent)
- GNRH1 (gonadotropin releasing hormone 1): Normosmic congenital hypogonadotropic hypogonadism (ORPHA:432, very frequent)
- GNRHR (gonadotropin releasing hormone receptor): Normosmic congenital hypogonadotropic hypogonadism (ORPHA:432, very frequent)
- HS6ST1 (heparan sulfate 6-O-sulfotransferase 1): Normosmic congenital hypogonadotropic hypogonadism (ORPHA:432, very frequent)
- KASH5 (KASH domain containing 5): spermatogenic failure 88 (OMIM:620547, 3/3)
- KISS1 (KiSS-1 metastasis suppressor): Normosmic congenital hypogonadotropic hypogonadism (ORPHA:432, very frequent)
- KISS1R (KISS1 receptor): Normosmic congenital hypogonadotropic hypogonadism (ORPHA:432, very frequent)
- KLHL10 (kelch like family member 10): Male infertility with azoospermia or oligozoospermia due to single gene mutation (ORPHA:399805, very frequent)
- MEIOB (meiosis specific with OB-fold): spermatogenic failure 22 (OMIM:617706, 3/4); Male infertility with azoospermia or oligozoospermia due to single gene mutation (ORPHA:399805, very frequent)
- MOV10L1 (Mov10 like RNA helicase 1): spermatogenic failure 73 (OMIM:619878, 2/2); Male infertility with azoospermia or oligozoospermia due to single gene mutation (ORPHA:399805, very frequent)
- MSH4 (mutS homolog 4): spermatogenic failure 2 (OMIM:108420, 1/1)
- MSH5 (mutS homolog 5): spermatogenic failure 74 (OMIM:619937, 4/4); Male infertility with azoospermia or oligozoospermia due to single gene mutation (ORPHA:399805, very frequent)
- NANOS1 (nanos C2HC-type zinc finger 1): Male infertility with azoospermia or oligozoospermia due to single gene mutation (ORPHA:399805, very frequent)
- NHLH2 (nescient helix-loop-helix 2): Normosmic congenital hypogonadotropic hypogonadism (ORPHA:432, very frequent)
- NR5A1 (nuclear receptor subfamily 5 group A member 1): Male infertility with azoospermia or oligozoospermia due to single gene mutation (ORPHA:399805, very frequent)
- NSMF (NMDA receptor synaptonuclear signaling and neuronal migration factor): Normosmic congenital hypogonadotropic hypogonadism (ORPHA:432, very frequent)
- PDHA2 (pyruvate dehydrogenase E1 subunit alpha 2): Male infertility with azoospermia or oligozoospermia due to single gene mutation (ORPHA:399805, very frequent)
- PNLDC1 (PARN like ribonuclease domain containing exonuclease 1): spermatogenic failure 57 (OMIM:619528, 4/4); Male infertility with azoospermia or oligozoospermia due to single gene mutation (ORPHA:399805, very frequent)
- PROK2 (prokineticin 2): Normosmic congenital hypogonadotropic hypogonadism (ORPHA:432, very frequent)
- PROKR2 (prokineticin receptor 2): Normosmic congenital hypogonadotropic hypogonadism (ORPHA:432, very frequent)
- RBBP7 (RB binding protein 7, chromatin remodeling factor): X-linked spermatogenic failure 9 (OMIM:301137, 2/2); Male infertility with azoospermia or oligozoospermia due to single gene mutation (ORPHA:399805, very frequent)
- RBMY1A1 (RNA binding motif protein Y-linked family 1 member A1): Chromosome Y microdeletion syndrome (ORPHA:1646, very frequent)
- RNF212 (ring finger protein 212): spermatogenic failure 62 (OMIM:619673, 2/2); Male infertility with azoospermia or oligozoospermia due to single gene mutation (ORPHA:399805, very frequent)
- RPL10L (ribosomal protein L10 like): Male infertility with azoospermia or oligozoospermia due to single gene mutation (ORPHA:399805, very frequent)
- SHOC1 (shortage in chiasmata 1): spermatogenic failure 75 (OMIM:619949, 2/2); Male infertility with azoospermia or oligozoospermia due to single gene mutation (ORPHA:399805, very frequent)
- SOHLH1 (spermatogenesis and oogenesis specific basic helix-loop-helix 1): spermatogenic failure 32 (OMIM:618115, 2/2); Male infertility with azoospermia or oligozoospermia due to single gene mutation (ORPHA:399805, very frequent)
- SOX9 (SRY-box transcription factor 9): 46,XX sex reversal 2 (OMIM:278850, 2/2)
- SPAG17 (sperm associated antigen 17): Male infertility with azoospermia or oligozoospermia due to single gene mutation (ORPHA:399805, very frequent)
- SPATA22 (spermatogenesis associated 22): spermatogenic failure 96 (OMIM:621001, 3/3)
- SPINK2 (serine peptidase inhibitor Kazal type 2): spermatogenic failure 29 (OMIM:618091, 2/2); Male infertility with azoospermia or oligozoospermia due to single gene mutation (ORPHA:399805, very frequent)
- SPRY4 (sprouty RTK signaling antagonist 4): Normosmic congenital hypogonadotropic hypogonadism (ORPHA:432, very frequent)
- STAG3 (STAG3 cohesin complex component): spermatogenic failure 61 (OMIM:619672, 3/3); Male infertility with azoospermia or oligozoospermia due to single gene mutation (ORPHA:399805, very frequent)
- SYCE1 (synaptonemal complex central element protein 1): spermatogenic failure 15 (OMIM:616950, 4/4); Male infertility with azoospermia or oligozoospermia due to single gene mutation (ORPHA:399805, very frequent)
- SYCP3 (synaptonemal complex protein 3): Male infertility with azoospermia or oligozoospermia due to single gene mutation (ORPHA:399805, very frequent)
- TAC3 (tachykinin precursor 3): Normosmic congenital hypogonadotropic hypogonadism (ORPHA:432, very frequent)
- TACR3 (tachykinin receptor 3): Normosmic congenital hypogonadotropic hypogonadism (ORPHA:432, very frequent)
- TAF4B (TATA-box binding protein associated factor 4b): Male infertility with azoospermia or oligozoospermia due to single gene mutation (ORPHA:399805, very frequent)
- TDRD9 (tudor domain containing 9): Male infertility with azoospermia or oligozoospermia due to single gene mutation (ORPHA:399805, very frequent)
- TERB1 (telomere repeat binding bouquet formation protein 1): spermatogenic failure 60 (OMIM:619646, 4/4); Male infertility with azoospermia or oligozoospermia due to single gene mutation (ORPHA:399805, very frequent)
- TERB2 (telomere repeat binding bouquet formation protein 2): spermatogenic failure 59 (OMIM:619645, 3/3); Male infertility with azoospermia or oligozoospermia due to single gene mutation (ORPHA:399805, very frequent)
- TEX11 (testis expressed 11): Male infertility with azoospermia or oligozoospermia due to single gene mutation (ORPHA:399805, very frequent)
- TEX14 (testis expressed 14, intercellular bridge forming factor): Male infertility with azoospermia or oligozoospermia due to single gene mutation (ORPHA:399805, very frequent)
- TEX15 (testis expressed 15, meiosis and synapsis associated): spermatogenic failure 25 (OMIM:617960, 2/3); Male infertility with azoospermia or oligozoospermia due to single gene mutation (ORPHA:399805, very frequent)
- TSPY1 (testis specific protein Y-linked 1): Chromosome Y microdeletion syndrome (ORPHA:1646, very frequent)
- USP9Y (ubiquitin specific peptidase 9 Y-linked): Chromosome Y microdeletion syndrome (ORPHA:1646, very frequent)
- WDR11 (WD repeat domain 11): Normosmic congenital hypogonadotropic hypogonadism (ORPHA:432, very frequent)
- XRCC2 (X-ray repair cross complementing 2): Male infertility with azoospermia or oligozoospermia due to single gene mutation (ORPHA:399805, very frequent)
- ZMYND15 (zinc finger MYND-type containing 15): Male infertility with azoospermia or oligozoospermia due to single gene mutation (ORPHA:399805, very frequent)
- ZSWIM7 (zinc finger SWIM-type containing 7): spermatogenic failure 71 (OMIM:619831, 4/4); Male infertility with azoospermia or oligozoospermia due to single gene mutation (ORPHA:399805, very frequent)

Phenotype: Non-obstructive azoospermia
Absence of any measurable level of sperm in his semen, resulting from a defect in the production of spermatozoa in the testes. This can be differentiated from obstructive azoospermia on the basis of testicular biopsy.
Identifier: HP:0011961
Synonyms: Testicular azoospermia
Parent terms: is a Azoospermia
